Disease: vulvitis
Species: Danio rerio
Database: Alliance of Genome Resources disease annotations
Description: A vulvar disease that is characterized by inflammation of the vulva.
Identifier: DOID:3901
Synonyms: vulvitides
Parent terms: is a vulvar disease
Child terms with annotated genes: vulvovaginitis (7)
Evidence codes: IEA electronic annotation

Associated genes (3):
- tnfb (tumor necrosis factor b (TNF superfamily, member 2)): marker via orthology, IEA based on TNF (Hsa)
- tnfa (tumor necrosis factor a (TNF superfamily, member 2)): marker via orthology, IEA based on TNF (Hsa)
- il1b (interleukin 1, beta): marker via orthology, IEA based on IL1B (Hsa)

Further genes annotated to more specific terms (7):
cxcl8a, cxcl8b.1, cxcl8b.3, hbl1, hbl2, hbl4, mbl2
